Organism: Homo sapiens
Source: DGIdb

Targets (6):
- ALK (ALK receptor tyrosine kinase): PharmGKB
- CD274 (CD274 molecule): JAX-CKB, PharmGKB
- CDK12 (cyclin dependent kinase 12): OncoKB
- EGFR (epidermal growth factor receptor): PharmGKB
- PDCD1 (programmed cell death 1): antibody, inhibitor; ChEMBL, GuideToPharmacology, TTD
- ROS1 (ROS proto-oncogene 1, receptor tyrosine kinase): PharmGKB

Compound: CEMIPLIMAB-RWLC
